SSMEM1 (Homo sapiens): relations recorded in curated interaction databases

SSMEM1 interacts with ALG3 (IntAct/BioGRID) [PMID 32296183]; APOA2 (IntAct/BioGRID) [PMID 32296183]; AQP1 (IntAct/BioGRID) [PMID 32296183]; AQP10 (IntAct/BioGRID) [PMID 32296183]; AQP3 (IntAct/BioGRID) [PMID 32296183]; ATP6V0C (IntAct/BioGRID) [PMID 32296183]; BET1 (IntAct/BioGRID) [PMID 32296183]; BLCAP (IntAct/BioGRID) [PMID 32296183]; C11orf24 (IntAct/BioGRID) [PMID 32296183]; C1QL4 (IntAct/BioGRID) [PMID 32296183]; C4orf3 (IntAct/BioGRID) [PMID 32296183]; C5 (IntAct/BioGRID) [PMID 32296183]; CCL4L1 (IntAct/BioGRID) [PMID 32296183]; CCL4L2 (IntAct/BioGRID) [PMID 32296183]; CDS2 (IntAct/BioGRID) [PMID 32296183]; CKAP4 (IntAct/BioGRID) [PMID 28514442]; CLRN2 (IntAct/BioGRID) [PMID 32296183]; CMTM7 (IntAct/BioGRID) [PMID 32296183]; CSGALNACT2 (IntAct/BioGRID) [PMID 32296183]; CSNK1A1 (IntAct/BioGRID) [PMID 28514442, 33961781]; CSNK1D (IntAct/BioGRID) [PMID 28514442, 33961781]; CSNK1E (IntAct/BioGRID) [PMID 28514442, 33961781]; CTSA (BioGRID) [PMID 32296183]; CXCL16 (BioGRID) [PMID 32296183]; CXCL9 (IntAct/BioGRID) [PMID 32296183].
SSMEM1 interacts with CYB561 (IntAct/BioGRID) [PMID 32296183]; CYBC1 (IntAct/BioGRID) [PMID 32296183]; DEFB103A (IntAct/BioGRID) [PMID 32296183]; DEFB103B (IntAct/BioGRID) [PMID 32296183]; DEFB121 (IntAct/BioGRID) [PMID 32296183]; EFNA5 (IntAct/BioGRID) [PMID 32296183]; EHHADH (IntAct) [PMID 32296183]; EMD (IntAct/BioGRID) [PMID 32296183]; ENDOD1 (BioGRID) [PMID 33961781]; ERG28 (IntAct/BioGRID) [PMID 32296183]; ERMP1 (IntAct/BioGRID) [PMID 32296183]; FAM3C (IntAct/BioGRID) [PMID 32296183]; FATE1 (IntAct/BioGRID) [PMID 32296183]; FDPS (IntAct/BioGRID) [PMID 32296183]; FPR2 (IntAct/BioGRID) [PMID 32296183]; GET3 (IntAct) [PMID 32296183]; GJB2 (IntAct/BioGRID) [PMID 32296183]; GPHB5 (IntAct/BioGRID) [PMID 32296183]; GPR151 (IntAct/BioGRID) [PMID 32296183]; HMOX2 (IntAct/BioGRID) [PMID 32296183]; HSPA8 (IntAct/BioGRID) [PMID 28514442]; LAT (IntAct/BioGRID) [PMID 32296183]; LEPROTL1 (IntAct/BioGRID) [PMID 32296183]; LNPEP (IntAct/BioGRID) [PMID 32296183]; MARCHF2 (IntAct/BioGRID) [PMID 32296183].
SSMEM1 interacts with MCRS1 (IntAct/BioGRID) [PMID 32296183]; MFSD12 (IntAct/BioGRID) [PMID 32296183]; MFSD5 (IntAct/BioGRID) [PMID 32296183]; MFSD6 (IntAct/BioGRID) [PMID 32296183]; MIP (IntAct/BioGRID) [PMID 32296183]; MMD2 (IntAct/BioGRID) [PMID 32296183]; MS4A13 (IntAct/BioGRID) [PMID 32296183]; NDUFA7 (IntAct/BioGRID) [PMID 28514442, 33961781]; NDUFV3 (IntAct/BioGRID) [PMID 28514442, 33961781]; NIPAL4 (IntAct/BioGRID) [PMID 32296183]; NRM (IntAct/BioGRID) [PMID 32296183]; NSUN4 (IntAct/BioGRID) [PMID 28514442, 33961781]; PDF (BioGRID) [PMID 33961781]; PGAP2 (IntAct/BioGRID) [PMID 32296183]; PLPP1 (IntAct/BioGRID) [PMID 32296183]; PLPP4 (IntAct/BioGRID) [PMID 32296183]; PLPP6 (IntAct/BioGRID) [PMID 32296183]; PLPPR2 (IntAct/BioGRID) [PMID 32296183]; RAB8A (BioGRID) [PMID 33961781]; RHD (IntAct/BioGRID) [PMID 32296183]; RTP2 (IntAct/BioGRID) [PMID 32296183]; RUSF1 (IntAct/BioGRID) [PMID 32296183]; S1PR5 (IntAct/BioGRID) [PMID 32296183]; SEC11A (BioGRID) [PMID 33961781]; SERP1 (IntAct/BioGRID) [PMID 32296183].
SSMEM1 interacts with SLC30A2 (IntAct) [PMID 32296183]; SLC30A8 (IntAct) [PMID 32296183]; SLC35A1 (IntAct/BioGRID) [PMID 32296183]; SLC35A4 (IntAct) [PMID 32296183]; SLC35C2 (IntAct/BioGRID) [PMID 32296183]; SLC35E3 (IntAct/BioGRID) [PMID 32296183]; SLC38A1 (IntAct/BioGRID) [PMID 32296183]; SLC38A7 (IntAct/BioGRID) [PMID 32296183]; SLC39A2 (IntAct/BioGRID) [PMID 32296183]; SLC39A9 (IntAct/BioGRID) [PMID 32296183]; SLC41A1 (IntAct/BioGRID) [PMID 32296183]; SLC41A2 (IntAct/BioGRID) [PMID 32296183]; SMAD5 (IntAct/BioGRID) [PMID 28514442, 33961781]; SPCS1 (IntAct/BioGRID) [PMID 28514442, 33961781]; STOM (IntAct/BioGRID) [PMID 28514442]; STX8 (IntAct/BioGRID) [PMID 32296183]; TAP1 (IntAct/BioGRID) [PMID 32296183]; TAS2R10 (IntAct/BioGRID) [PMID 32296183]; TLCD1 (IntAct/BioGRID) [PMID 32296183]; TM6SF2 (IntAct/BioGRID) [PMID 32296183]; TMEM128 (IntAct/BioGRID) [PMID 32296183]; TMEM144 (IntAct) [PMID 32296183]; TMEM14A (IntAct/BioGRID) [PMID 32296183]; TMEM14C (IntAct/BioGRID) [PMID 32296183]; TMEM203 (IntAct/BioGRID) [PMID 32296183].
SSMEM1 interacts with TMEM218 (IntAct/BioGRID) [PMID 32296183]; TMEM222 (IntAct/BioGRID) [PMID 32296183]; TMEM239 (IntAct/BioGRID) [PMID 32296183]; TMEM243 (IntAct/BioGRID) [PMID 32296183]; TMEM45A (IntAct/BioGRID) [PMID 32296183]; TMEM60 (IntAct/BioGRID) [PMID 32296183]; TMEM86A (IntAct/BioGRID) [PMID 32296183]; TMEM86B (IntAct/BioGRID) [PMID 32296183]; TMEM97 (IntAct/BioGRID) [PMID 32296183]; TMPPE (IntAct/BioGRID) [PMID 32296183]; TNF (IntAct/BioGRID) [PMID 32296183]; TP53 (BioGRID) [PMID 32807901]; TRARG1 (BioGRID) [PMID 32296183]; UNC93B1 (IntAct/BioGRID) [PMID 32296183]; UPK1B (IntAct/BioGRID) [PMID 32296183]; VAMP4 (IntAct/BioGRID) [PMID 32296183]; YIPF6 (IntAct/BioGRID) [PMID 32296183]; ZFPL1 (IntAct/BioGRID) [PMID 32296183].